GO term: intracellular water homeostasis
Species: Dictyostelium discoideum
Database: Gene Ontology annotations
Description: A homeostatic process involved in the maintenance of a steady state level of water within a cell.
Identifier: GO:0009992
Synonyms: cellular water homeostasis
Parent terms: is a cell volume homeostasis; is a intracellular chemical homeostasis
Aspect: biological process
Evidence codes: IDA direct assay; IMP mutant phenotype

Genes annotated directly (8):
- acgA (adenylate cyclase): involved in, IDA PMID:14718564
- clc (clathrin light chain): acts upstream of or within, IMP PMID:14617352
- DDB_G0274805 (SH3 domain-containing protein): acts upstream of or within, IMP PMID:24463811
- cln3 (Batten's disease protein Cln3 family protein): acts upstream of or within, IMP PMID:30251676
- ap2a1-1 (adaptor-related protein complex 2, alpha subunit): acts upstream of or within, IMP PMID:19692567
- ap2a1-2 (adaptor-related protein complex 2, alpha subunit): acts upstream of or within, IMP PMID:19692567
- clmA (ANTH domain-containing protein): acts upstream of or within, IMP PMID:19692567
- p2xA (P2X receptor): involved in, IMP PMID:17625565
